Organism: Mus musculus
Source: miEAA, GO Annotations indirect mature

microRNAs (24):
mmu-miR-1187, mmu-miR-1198-5p, mmu-miR-26a-5p, mmu-miR-297a-5p, mmu-miR-297b-5p, mmu-miR-297c-5p, mmu-miR-3073a-3p, mmu-miR-30a-5p, mmu-miR-30b-5p, mmu-miR-30c-5p, mmu-miR-30d-5p, mmu-miR-30e-5p, mmu-miR-384-5p, mmu-miR-433-3p, mmu-miR-466a-5p, mmu-miR-466d-5p, mmu-miR-466e-5p, mmu-miR-466i-5p, mmu-miR-466k, mmu-miR-466l-5p, mmu-miR-466p-5p, mmu-miR-511-3p, mmu-miR-654-3p, mmu-miR-9-5p

microRNA set: lactate transmembrane transporter activity (GO:0015129)
